# PRKD3

Organism: Homo sapiens
Source: miEAA, NPInter mature

microRNAs (23):
hsa-miR-1261, hsa-miR-129-2-3p, hsa-miR-1298-5p, hsa-miR-141-3p, hsa-miR-200a-3p, hsa-miR-200b-3p, hsa-miR-2052, hsa-miR-20a-3p, hsa-miR-217-5p, hsa-miR-29a-3p, hsa-miR-31-3p, hsa-miR-3143, hsa-miR-371a-3p, hsa-miR-384, hsa-miR-4282, hsa-miR-485-3p, hsa-miR-513a-3p, hsa-miR-541-3p, hsa-miR-654-3p, hsa-miR-670-5p, hsa-miR-891a-5p, hsa-miR-9-3p, hsa-miR-944
